protein retention in Golgi apparatus (GO:0045053)
Mus musculus, miEAA, GO Annotations indirect mature

microRNAs (2):
- mmu-miR-15a-5p
- mmu-miR-340-5p
